Organism: Schizosaccharomyces pombe
Source: Gene Ontology annotations
Aspect: molecular function
Evidence codes: IEA electronic annotation

Genes annotated directly (1):
- SPOM_SPACUNK4.15 (2',3'-cyclic-nucleotide 3'-phosphodiesterase): enables, IEA

Further genes annotated to more specific terms (2):
trl1, cgs2

GO term: cyclic-nucleotide phosphodiesterase activity
Catalysis of the reaction: a nucleoside cyclic phosphate + H2O = a nucleoside phosphate.
Identifier: GO:0004112
Parent terms: is a phosphoric diester hydrolase activity
Child terms with annotated genes: 2',3'-cyclic-nucleotide 3'-phosphodiesterase activity (2); 3',5'-cyclic-nucleotide phosphodiesterase activity (1)
